Disease: trichotillomania
Species: Homo sapiens
Database: Alliance of Genome Resources disease annotations
Description: An impulse control disorder that involves the uncontrollable plucking of ones hair.
Identifier: DOID:0050587
Synonyms: trichotillomanias; TTM
Parent terms: is a impulse control disorder
Evidence codes: IAGP association of genotype and phenotype; IEA electronic annotation

Associated genes (2):
- HOXB8 (homeobox B8): implicated via orthology, IEA based on Hoxb8 (Mmu)
- SLITRK1 (SLIT and NTRK like family member 1): implicated, IAGP
